# GW811168X

Organism: Homo sapiens
Source: Probes & Drugs

Targets (8):
- ACVR1 (activin A receptor type 1): inhibitor; biochemical pActivity 6.26
- BCR (BCR activator of RhoGEF and GTPase): inhibitor; biochemical pActivity 5.85
- CDKL5 (cyclin dependent kinase like 5): inhibitor; biochemical pActivity 5.67
- CSNK2A1 (casein kinase 2 alpha 1): inhibitor; biochemical pActivity 6.04
- CSNK2A2 (casein kinase 2 alpha 2): inhibitor; biochemical pActivity 6.44
- CSNK2A3 (casein kinase 2 alpha 3): inhibitor; biochemical pActivity 6.04
- GSK3A (glycogen synthase kinase 3 alpha): inhibitor; biochemical pActivity 6.17
- GSK3B (glycogen synthase kinase 3 beta): inhibitor; biochemical pActivity 6.13; cellular pActivity 8.6
